Drug targets in DrugBank (Homo sapiens), drug, status and target genes

Perospirone (experimental): ADRA1A, HTR1A, DRD2, HTR2A, DRD4, HRH1
Phenoxybenzamine (approved): ADRA1A, ADRA2A, DRD2, ADRA1D, CALM1, ADRA2C, ADRA1B, ADRA2B, ADRB2
Phentolamine (approved): ADRA1A, ADRA2A, DRD2, KCNJ11
Phenylephrine (approved): ADRA1A, DRD2, ADRA1D, ADRA1B
Pipamperone (status not stated): ADRA1A, DRD3, ADRA2A, HTR2B, DRD2, HTR2A, DRD4, DRD1
Prazosin (approved): ADRA1A, ADRA2A, KCNH2, ADRA1D, ADRA1B, ADRA2B
Prochlorperazine (approved): ADRA1A, ADRA2A, DRD2, HRH1
Promazine (approved): ADRA1A, HTR2C, DRD2, HTR2A, CHRM1, CHRM5, HRH1
Promethazine (approved): ADRA1A, DRD2, HRH2, SCN1A, CHRM2, CALM1, CHRM3, CHRM1, CHRM4, CHRM5, HRH1
Propiomazine (approved): ADRA1A, HTR2C, DRD2, HTR2A, CHRM1, HRH1
Propiverine (approved): ADRA1A, CHRM2, CHRM3, CHRM1, CHRM4, CHRM5, CACNA1C
Quinidine (approved): ADRA1A, KCNH2, ADRA1D, ADRA1B, SCN5A, KCNK6, KCNK1
R450 (status not stated): ADRA1A, ADRA1D, ADRA1B
Racepinephrine (approved): ADRA1A, ADRA2A, ADRB3, ADRA1D, ADRA2C, ADRA1B, ADRA2B, ADRB1, ADRB2
Ranolazine (approved): ADRA1A, KCNJ12, SCN1A, CACNA1C, PLG, ADRB1
Risperidone (approved): ADRA1A, HTR2C, HTR1A, DRD2, HTR7, HTR2A, DRD1, ADRA2C, ADRA1B, HTR1D, ADRA2B, HRH1
Ropinirole (approved): ADRA1A, DRD3, DRD2, DRD4
Sertindole (approved, withdrawn): ADRA1A, HTR2C, DRD2, KCNH2, ADRA1D, HTR2A, ADRA1B, HTR6
Silodosin (approved): ADRA1A, KCNH2, ADRA1D, ADRA1B
Siramesine (status not stated): ADRA1A, ADRA1D, ADRA1B
Spiperone (status not stated): ADRA1A, DRD3, HTR1A, DRD2, HTR7, HTR2A, DRD4, HTR6
Synephrine (experimental): ADRA1A
Tamsulosin (approved): ADRA1A, ADRA1D, ADRA1B
Terazosin (approved): ADRA1A, KCNH2, KCNH6, KCNH7, ADRA1D, TGFB1, ADRA1B
Tetryzoline (approved): ADRA1A, ADRA2A, ADRA2C
Thioproperazine (experimental): ADRA1A, DRD2, DRD1, ADRA1B
Thioridazine (approved, withdrawn): ADRA1A, DRD2, KCNH2, HTR2A, DRD1, ADRA1B
Tiapride (status not stated): ADRA1A, SCN10A, DRD3, ADRA2A, HTR1A, DRD2
Tizanidine (approved): ADRA1A, ADRA2A, NISCH
Tolazoline (approved): ADRA1A, ADRA2A, DRD2, HRH2, ADRA2C, ADRA2B, HRH1
Trazodone (approved): ADRA1A, HTR2C, ADRA2A, HTR1A, HTR2A, SLC6A4, HRH1
Trifluoperazine (approved): ADRA1A, CALM3, DRD2, CALM2, TNNC1, S100A4, CALM1, CALY
Xylometazoline (approved): ADRA1A, ADRA2A, ADRA1D, ADRA2C, ADRA1B, ADRA2B
Zuclopenthixol (approved): ADRA1A, ADRA2A, DRD2, HTR2A, DRD1, DRD5, HRH1
Bunazosin (status not stated): ADRA1D
Carvedilol (approved): ADRA1D, ADRA2C, ADRA1B, ADRA2B, KCNJ4, VCAM1, NDUFC2, HIF1A, ADRB1, SELE, ADRB2, NPPB, ADRA1A, GJA1, ADRA2A, KCNJ2, KCNH2, VEGFA
Dronedarone (approved): ADRA1D, ADRA2C, ADRA1B, ADRA2B, CACNB2, CACNA1D, CACNA1S, SLC8A1, THRA, KCNJ12, KCNK2, ADRB1, CACNB3, ADRA1A, CACNB4, CACNA1F, ADRA2A, KCNH2, KCNJ3, KCND3, KCNQ1, KCNA5, SCN5A, CACNA1C, CACNB1
Nicardipine (approved): ADRA1D, CHRM2, CALM1, CHRM3, ADRA1B, CACNA1G, CHRM1, CACNB2, CHRM4, CACNA2D1, CHRM5, CACNA1D, ADRA1A, PDE1B, CACNG1, PDE1A, CACNA1H, CACNA1I, CACNA1C
Trimazosin (experimental): ADRA1D
1,2,3,4-Tetrahydro-Isoquinoline-7-Sulfonic Acid Amide (experimental): ADRA2A, PNMT
